Set: PRKAR1A
Species: Homo sapiens
Database: Harmonizome dataset KEA Substrates of Kinases
Description: protein kinase, cAMP-dependent, regulatory, type I, alpha. cAMP is a signaling molecule important for a variety of cellular functions. cAMP exerts its effects by activating the cAMP-dependent protein kinase, which transduces the signal through phosphorylation of different target proteins. The inactive kinase holoenzyme is a tetramer composed of two regulatory and two catalytic subunits. cAMP causes the dissociation of the inactive holoenzyme into a dimer of regulatory subunits bound to four cAMP and two free monomeric catalytic subunits. Four different regulatory subunits and three catalytic subunits have been identified in humans. This gene encodes one of the regulatory subunits. This protein was found to be a tissue-specific extinguisher that down-regulates the expression of seven liver genes in hepatoma x fibroblast hybrids. Mutations in this gene cause Carney complex (CNC). This gene can fuse to the RET protooncogene by gene rearrangement and form the thyroid tumor-specific chimeric oncogene known as PTC2. A nonconventional nuclear localization sequence (NLS) has been found for this protein which suggests a role in DNA replication via the protein serving as a nuclear transport protein for the second subunit of the Replication Factor C (RFC40). Several alternatively spliced transcript variants encoding two different isoforms have been observed. [provided by RefSeq, Jan 2013] (NCBI Entrez Gene Database, 5573)
Link: http://www.ncbi.nlm.nih.gov/gene/5573
Set type: kinase
Association: substrate-kinase associations from low-throughput or high-throughput phosphoproteomics data
Measurement: association by data aggregation

Genes (1):
- HLA-A (major histocompatibility complex, class I, A)
